Relations of Homo sapiens GPR101 in curated interaction databases, through Pathway Commons

GPR101 interacts with AGPAT4 (IntAct/BioGRID) [PMID 32296183]; ATF1 (BioGRID) [PMID 25192599]; C1GALT1 (BioGRID) [PMID 32296183]; CDIPT (IntAct/BioGRID) [PMID 32296183]; CYB561A3 (IntAct/BioGRID) [PMID 32296183]; DERL3 (IntAct/BioGRID) [PMID 32296183]; FUS (BioGRID) [PMID 25192599]; GAN (BioGRID) [PMID 26460568]; GPX8 (IntAct/BioGRID) [PMID 30021884]; LAT (IntAct/BioGRID) [PMID 32296183]; LMNB2 (IntAct/BioGRID) [PMID 30021884]; MFSD5 (IntAct/BioGRID) [PMID 32296183]; NDUFB11 (IntAct/BioGRID) [PMID 32296183]; ORMDL3 (IntAct/BioGRID) [PMID 32296183]; RTP2 (IntAct/BioGRID) [PMID 32296183]; SLC35E4 (IntAct/BioGRID) [PMID 32296183]; SLC39A9 (IntAct/BioGRID) [PMID 32296183]; SLC41A1 (IntAct/BioGRID) [PMID 32296183]; THSD7B (IntAct/BioGRID) [PMID 32296183]; TM4SF4 (IntAct/BioGRID) [PMID 32296183]; TMEM147 (IntAct/BioGRID) [PMID 32296183]; TMEM239 (IntAct/BioGRID) [PMID 32296183]; UNC93A (IntAct/BioGRID) [PMID 32296183]; UNC93B1 (IntAct/BioGRID) [PMID 32296183]; YIPF6 (IntAct/BioGRID) [PMID 32296183].